# HOXC13 (homeobox C13)

Organism: Homo sapiens
Source: ChEA3 tissue library, circulatory
Content: genes co-expressed with the factor in samples of this tissue

Co-expressed genes (300):
SFN, GRB7, KIRREL2, MAPK8IP2, COL26A1, LBX1, ASPNAT, H2AB2, MST1R, PRSS22, PHF21B, NEUROG2, SLCO4A1, EVPL, MCIDAS, WFDC2, EEF1A2, HES6, HKDC1, ARHGEF16, CLDN1, PLEKHG4B, CAMSAP3, BRSK2, LSR,
GALNT14, ENTPD2, TNNT1, SPINT2, TMEM40, RAB19, TERT, LRRN4, IGFL1P1, RIPPLY2, C19orf33, H2AB3, SACK1B, HORMAD1, PDZK1IP1, DMKN, FAM169A, BAIAP2L1, PADI2, OTX1, RTN4R, ADGRB1, CSPG5, USP43, HMSD,
CLPSL2, KRT8, S100A2, LHX1, MNX1, TP73, ZIC2, MANEAL, OR2B6, COCH, UGT2B7, GJB3, LARGE2, C1QL4, RHEBL1, PDZD4, IRX2-DT, KRT16, MT1E, RECQL4, CITED4, RAP1GAP, WWC1, VSTM1, CDRT15P10,
GAD1, MATN4, KCTD14, KRT18, DDX27, CD70, LRTM2, ALOX12B, NMU, NBEAP3, CELSR3, KIF2C, CCNO, ABCA12, FBXO2, MYBL2, RARRES2P6, PRKCZ, DBNDD2, ANXA8, UCN2, CDC42BPG, IFNLR1, MAD2L2, CAPSL,
WDR62, TRAIP, MT1JP, NUP210, NELFCD, RIMS3, SLC48A1, HSD17B10, KISS1R, RP11-149F8.3, FAM241B, CTSV, SYP, FAM81A, UBE2S, CYP4F29P, UBE2C, APOBEC3B, KREMEN2, PKMYT1, HMGB2P1, RP11-392E22.9, CRYBG2, ENO1, C1QL1,
NSUN5, CDT1, PRR5-ARHGAP8, RIPK4, LCN2, KIAA0319, RPS6KA1, RP1-34B20.4, HENMT1, AP1M2, LY6K, TMEM151A, PAX2, DUSP9, TRIML1, OVOL2, ZBED10P, CATSPERQ, IL22RA1, FBXL16, AC007325.4, RASGEF1C, PQBP1, CELSR2, NOTUM,
PADI1, NCOR1P1, FAHD2B, KLRC3, PROC, KCNN4, AC013467.1, CTAGE8, CATSPERZ, E2F1, INSM2, RPL8, GSS, E2F2, DNAI1, HOXD11, RBM11, KRT32, RP11-22B23.1, PSG9, CNFN, PIMREG, FAM43B, CCNE1, BEGAIN,
CDK5R2, GREP1, DNAAF3, TIMM17B, NETO1, SEPTIN14P12, PDRG1, IGFL1, TINAG, GPRIN1, CDCA5, PAFAH1B3, GRIN2C, SLC29A2, S100A6, TK1, ARHGEF5, LA16C-60H5.7, MAP7, TMEM52, BRD9, CHD5, PLP2, DRC10, CLPTM1L,
ADORA1, KHDC1L, ADRM1, AHCY, PKP3, CYC1, F8A1, TRIM7, TRIP13, ZBED2, DLX1, ELF3, CCT5, LLGL2, CA10, TIGD3, KAAG1, CDCA3, ACTR5, TUBB8B, SSTR5, PPFIA3, AC090945.1, GJB7, RHOV,
PALM3, SYT8, XK, TOMM40, SYNGR3, CTNNBL1, MTG2, TGM4, DDX19B, B4GALNT1, AUNIP, RHOF, STRA13, SPDEF, BCL2L12, RBFA, ISYNA1, CIB2, DISP3, CNTROB, PAX8, KLHDC4, NCAPH2, CHRM4, TNFAIP2,
IGSF3, NRG2, NUDT1, CDK5RAP1, HNF1B, SMIM45, GPRC5D, GALR2, FAM25A, SNRPB, RP13-492C18.2, CHMP1A, HESX1, C19orf48P, NMD3P1, TMEM63C, TUBB8P7, ZNF593, RRP9, ITPKA, GPR3, MISP, ACD, AURKB, SUV39H1,
NOP2, COPS3, TMEM191B, CTD-2331H12.5, PLS1, DOCK3, DDX11, ABCC6P2, CDC25B, EBI3, POU5F1, KRTAP2-4, MT2A, RP13-726E6.2, RP11-501C14.7, DLL3, HUS1B, FAM156B, HSD11B2, KCNH8, AC004556.1, SPATA33, ACY3, SLC26A10P, EXOC3
